GO term: box C/D methylation guide snoRNP complex binding
Species: Bos taurus
Database: Gene Ontology annotations
Description: Binding to a box C/D methylation guide snoRNP complex.
Identifier: GO:0062064
Parent terms: is a snoRNP binding
Aspect: molecular function
Evidence codes: IBA biological aspect of ancestor; ISS sequence or structural similarity

Genes annotated directly (1):
- NOPCHAP1 (NOP protein chaperone 1): enables, ISS; IBA
